PMC8021191-pone.0249558.s006.xlsx-Gene sets-INHA DOWN ENG DOWN
Homo sapiens, Enrichr library Rummagene signatures

Study: PMC8021191
Set type: gene sets mined from supplementary tables of open-access papers
Resource: https://rummagene.com/

Labelled down (981):
CNIH1, SRSF3, LRRC8D, TIMM10B, BPNT2, ETNK1, CLP1, FH, B3GNT5, REPS1, TRUB1, IMMT, BUD31, THUMPD3, SMAD4, HNRNPCL4, GTPBP10, CDH1, UBE2H, CHAMP1, KLHL8, MRPL1, PLGRKT, PM20D2, MED30,
SPOPL, HUS1, TMEM68, MCMDC2, THUMPD1, POLR3K, MRPS22, PERP, BRAF, EIF2AK1, EIF3E, NRAS, LTN1, IPMK, EPCAM, RLF, SET, TMEM106B, ZCCHC7, VBP1, TBC1D15, FUCA2, MANEA, RPP40, RPAP2,
RBM47, ADSS2, UBE3A, CISD1, LRPPRC, RASSF6, MED17, HS2ST1, COPS3, NDC1, DNAJA3, YTHDF2, PSMB2, PTP4A2, CDC5L, PPP1R15B, OTUD6B, G2E3, UTP15, TC2N, ABHD3, NUP37, TBC1D23, SNX13, GABPB1,
UCHL3, NT5DC1, AGL, HMGB1, GLUD2, STX3, CEP78, DCUN1D4, FAM135A, RPA3, USP33, EYA3, MCU, UEVLD, GSR, KCTD9, RFX3, RTN4IP1, TMEM184C, SLC38A1, SLC44A1, PTDSS1, INSIG1, MBOAT2, PI4K2B,
MAGT1, DBT, MAP7, HSPA4, TMEM18, TIMMDC1, PSMD14, MRPL42, PLA2G12A, GCLM, TPP2, ATF1, YY1, CUL4A, ZNF143, ATE1, CPSF2, GART, CCNC, CYB5R4, USP45, SMC1A, PDCD6IP, STT3B, CBLL1,
POLR3G, PSMD10, RNF43, HSPA4L, USP42, TMPO, POMP, CYRIB, TIMM21, UBXN2B, POLB, LRRC57, MRPL19, MRPL39, EPB41, CEP20, ACBD5, MAP4K3, C8orf44-SGK3, LIN54, DEK, AVL9, RAD18, AREL1, GNAI3,
SCOC, VRK2, NUP54, ANKRD28, DDB1, PSMA2, POLD2, YRDC, BROX, NDUFV2, COG5, PSMA1, EXOC6, PKP2, BLTP3A, PIBF1, ERLIN1, LYRM2, ZNF561, PLEKHA7, TIGD2, GAN, SNX14, RNF170, PPP1CC,
CACYBP, SRPK2, G3BP1, RNGTT, EIF2AK2, TMEM168, NUDT15, NKRF, CCDC47, SUV39H2, NUDT21, TEX10, TM9SF2, EAF1, XPO4, MKLN1, USP18, PGAM5, PDSS2, COPS4, RNFT1, FAF1, PTGES3, MED21, YIPF4,
NARS2, SNAPC3, GOSR1, PMPCB, WDHD1, TMED2, PPIL4, COPS2, BRWD3, PSMC2, CHCHD2P9, NPEPPS, EBAG9, NT5C3A, XRN2, MSH2, DNTTIP2, SYNCRIP, LRRC58, IPO8, TRAPPC8, ZBTB11, ANKRD27, UBE2R2, TSG101,
VPS4B, ENPP4, C1D, ZNF266, SMNDC1, LBR, PPID, GHITM, TRMT10A, USO1, SLC25A24, ALG10B, GOLPH3L, DDX21, RNASEH1, DFFA, KIF2A, MFSD8, ARHGEF5, VRK1, SAMD12, HADH, TMTC3, CEPT1, TMEM135,
GDAP2, SDHAF3, CHCHD4, ERMP1, IARS1, TMEM38A, ZFAND1, METTL5, PUM2, EHHADH, MYCBP, ARL5A, CENPL, DNAAF5, MRTO4, GLRX2, DLD, GFPT1, GTF3A, PROSER1, MRPS10, NAPG, GTF2B, BLZF1, MTX2,
H2AZ2, RRM2, RAB10, USP14, GCA, CDC73, GPHN, SBNO1, CMC1, STIP1, TAF5L, POLR2D, FBXL4, ATAD1, FRRS1, LMO7, NOC3L, USP41P, BSPRY, EMC2, ASCC3, NARS1, PSMD8, ABHD17B, DBF4,
DCTPP1, HTATIP2, UBE2G1, PSME4, ABRACL, SUPT16H, GRSF1, NNT, PGM3, TMED5, HBS1L, VDAC1, TFDP3, NUP35, TXNL1, USP15, HACL1, EXOC1, ABI1, DDI2, BPNT1, RB1CC1, BLTP3B, PEX11B, PPCS,
SRP54, CNOT11, HNRNPCL2, PSMD2, SMS, NMD3, PAPOLG, RAD23B, PPP3R1, HDAC2, TRAPPC13, MTDH, LMAN1, APIP, RAB6C, OCRL, METTL2B, PTCD2, PSMD12, ATP13A3, ZC3H14, RWDD4, DERA, TCEA1, CCT2,
DNAJC16, MMADHC, MIPEP, NBN, ADNP2, AP1G1, ARL5B, TXN, TMEM161B, BRI3BP, SLC25A32, ORC3, DPH2, GPD2, PDK1, PIGN, PSME3, FSD1L, SEH1L, MKRN1, PIGF, SLC25A5, RAB27B, NIPAL1, LRP11,
SMIM15, CHMP5, MITD1, CPSF3, POT1, UHMK1, BET1, EIF3A, ZDHHC13, PAK1IP1, ARMC1, CHMP4C, BRIP1, WDR43, SLC35D2, HACD2, XRCC4, SNX6, EIF4G1, GCLC, SGK3, TMEM126B, NUDT12, LZIC, NSDHL,
PAK1, QRSL1, MXD1, MTHFD1, NIP7, AP5M1, ANXA7, SRP72, BZW2, RAB18, CLDN4, UBE2V2, HNF4G, HSDL2, SPTY2D1, USP28, MTCH2, AUNIP, HIBADH, RHEB, HNRNPLL, MOB1A, STK39, COX5A, ARCN1,
UTP18, SLC5A3, RAB6D, LRBA, WDR3, LACTB2, POLE3, C1GALT1C1, HPDL, COX18, STYK1, ATP6V1A, CCT6A, GNPNAT1, ERI1, ZDHHC5, MOCOS, HNRNPK, ARL14EP, GDI2, LIN7C, PPP1CB, UBE3C, NAMPT, L2HGDH,
ENTPD5, ING3, PPM1B, IPO5, TTC27, NOM1, LYPLA1, DPH5, MZT1, IKZF5, CAPZA1, CEP57, MMGT1, SPIDR, GMPS, VPS54, GLUD1, MLLT3, AGK, OXNAD1, DIS3, IQCB1, LRRC40, NUS1, BCAS2,
IBTK, TRMT5, ANK3, HINT1, ADI1, SLC35A3, DHX36, RBBP5, PDZD8, BTBD10, MYNN, ELF3, HNRNPC, WDSUB1, POLR2B, IPO7, BIRC2, PGD, PUS7L, CFAP97, EPRS1, GTF2H3, RBM27, SDHAF4, E2F5,
ELMOD2, CDC23, UBE2NL, PPP4R2, NET1, CHCHD3, RHPN2, COBL, KLHL27, PSMC4, IDE, PCCB, UTP20, WASL, RSBN1L, LRRC8B, CRYZ, SENP2, ACTR6, NUDCD1, GRAMD1C, SERBP1, PCNP, HOMER1, OXR1,
DDX18, MRPL44, AZIN1, SLC30A9, GALNT7, ME2, SAMD13, CCT4, STARD7, TMEM123, ABCB10, DRG1, ANAPC10, GPBP1L1, CTH, FBXO28, LAMP2, PTBP3, PIK3C3, RPEL1, ATG3, DNAJA1, GRHL1, SCO1, WDR36,
GSKIP, PTAR1, PEX13, TRIM2, GMFB, DENND1B, PIGA, EIF2A, DCPH1, RAD50, RTCA, ENOPH1, TMA16, WDR45B, CBLL2, NUP98, FBXO45, PALS1, DECR1, SNRPG, INTS7, ABCF2-H2BK1, CNOT7, ARMC10, URB2,
TIFA, COG6, RHPN2P1, MRPL4, CKAP5, MED23, LMBR1, ECT2, PFKFB2, DDX1, CETN3, MYO5B, VPS33A, CTR9, TXNRD1, H2BC11, RAN, SLC25A21, SDAD1, TMEM209, ERGIC2, GPN3, PGM2, CHCHD2, STAM2,
GTF2E2, YES1, HNRNPCL1, LMBRD2, PPIA, TXNDC9, MARCHF5, ALG10, FKTN, ATP11B, MRPS35, KCNK1, PLEKHF2, MTIF2, NFX1, NAPEPLD, NLN, VDAC3, PAFAH2, ZMPSTE24, ORC5, CS, OSGIN2, TSLIG3A, COMMD8,
TBK1, NOL10, NAF1, RINT1, NIPA2, PLEKHB2, PCNA, SLC25A40, AASDHPPT, SCCPDH, FRK, FAM185A, PSMA5, ELOVL6, CEP97, DHX9, DDAH1, CCDC117, APPL1, ICE2, STK24, ZDHHC20, GTF2H1, GATC, PRIM2,
PUS3, NAE1, LRR1, ANKIB1, VCPIP1, ASNSD1, SPTLC1, PSMD5, USP6NL, GSTCD, RPE, ZNF277, MDH2, RMI1, VKORC1L1, HSPA14, KLHDC10, EIF4A3, ZNF880, MED28, CEP85, PTGR3, PUS7, LTV1, ZW10,
UBE2N, UBA6, FIP1L1, CEP57L1, SCAF11, APH1A, DSC2, MAPK13, IPPK, RAB11A, PEX3, VRK3, PPAT, ADK, CAPRIN1, PIK3R4, PIK3CB, TMX2, COQ2, COX7A2P2, NSUN3, MAD2L1, METTL15, GFM1, ESRP1,
RCOR1, MPP7, TRPM7, TMEM33, GFM2, FRS2, CBLC, RIPK2, METAP1, BZW1, XKR9, MTFR1, HOOK1, PPP1R21, TOP1, XRN1, CDCP1, NDUFB6, NSF, MIMS1, PSMD1, ABCB7, CSNK1G3, DBR1, BRCC3,
NUP153, PAIP1, GOLGA4, ELOVL7, UBE2W, SLC25A3, YTHDF3, RHOT1, LRRC59, RPN1, MTPAP, DOCK7, SLK, LDHA, OGFOD1, ETFA, RFFL, ZZZ3, PDSS1, LGR4, MIOS, MYB, MRPL35, TTC9C, WSB2,
NOL6, DSG2, ZMYM1, RSL24D1, SUZ12, ABCD3, MIER3, HPRT1, SCAMP1, GSK3B, RASEF, RSRC1, TFDP1, SSBP1, LARS2, DNAJC21, PTPN2, CERS6, CDK8, PTPN3, TFG, IDH3A, PAQR3, CMTR2, LARP4,
PAK2, DR1, MAPKAPK5, PDCD10, ZNF800, UBAP2, PATL1, AK2, TRIM33, HPS3, POLR1B, DLAT, RBM28, ATG5, PRKDC, DKC1, EHF, C1GALT1, RAD17, DARS1, TMEM165, SRFBP1, EBNA1BP2, TMEM170A, TAF4B,
NDFIP2, SSR1, COX7A2, NECAP1, HAT1, CENPQ, PLRG1, CCNG1, ZFP91, XYLB, NDUFAF4, TRMT10C, MKRN4P, OMA1, NUP155, YWHAQ, ACTL6A, LSM5, SMARCAD1, CSTF2, SRD5A1, YAF2, PRKCI, METTL2A, PPTC7,
ZDHHC21, METTL9, NGLY1, DTD2, RFK, SOWAHC, SNRPGP15, PTPN4, CEP76, SCYL2, ZNF562, METTL15P1, MFN1, CAAP1, SETSIP, ABCE1, EFTUD2, ABCF2, MRPL37, TMEM144, TFRC, DDX10, COPS5, AP3M1, RPL7L1,
INIP, AK3, STAT1, SMC3, KHDRBS1, PGK1, AKIRIN1, SACK1B, MRPL15, KPNA1, NHSL3, AGPAT5, SLC25A33, GLOD4, PGRMC1, VAPA, CD164, NCAPG2, CYCS, NUP205, LSR, NFE2L3, RAB6A, TIPRL, OVOL1,
NDUFAB1, TSLIG3B, LNX2, PSMA3, SLC31A1, CASP6, MED14, EIF4E, BAZ1B, MARS2, TOPORS, POLR3B, LIN9, TMEM38B, ZNF12, NCBP1, ZNF367, CKS2, UGT8, EI24, RBM18, TMEM41A, CCT5, DDX59, TAF1B,
PDIK1L, CHUK, FUBP1, KLHL12, NOL11, RNMT, CCNK, NXT2, SLC35B3, UQCRC2, TWF1, CHORDC1, POLR1A, STAG2, PLS1, TPD52, ISOC1, MCM2, DCK, TCP1, MRPS18C, HACD3, STRN, VTA1, CMPK1,
PRIM1, ESCO2, CCDC6, RABL3, SYPL1, FECH, SSX2IP, SNRNP27, IARS2, VPS26A, FNTA, SEC24B, SLC37A3, PSMD11, SLC25A13, RBM15, DYM, SLC35A2, MGST1, WRN, CRB3, ZC3H15, CSNK1G1, SLC35F5, UBQLN1,
MRPL3, PAFAH1B2, CUL5, EIF5, LSM12, CCDC90B, TOB1, CDC40, BTBD8, TMEM70, SMC4, TPMT, EIF2S1, PTER, MCMBP, SMC5, USP1, TAX1BP1, NCAPD3, TCAIM, SNX4, PKN2, SLC33A1, FAM91A1, CEBPZ,
ARPC1A, IMPA1, ZBTB33, SERAC1, HADHB, NUFIP1
